Phenotype: normal 5'-deoxyribose-5-phosphate lyase activity
Species: Schizosaccharomyces pombe
Database: PomBase single-locus phenotype annotations
Description: A molecular function phenotype in which the observed rate and other catalytic properties of a 5'-deoxyribose-5-phosphate lyase activity are normal (i.e. indistinguishable from wild type).
Identifier: FYPO:0006804
Parent terms: is a normal catalytic activity

Genes whose perturbation gives this phenotype (1):
- pol4 (DNA polymerase X family): pol4-D355A,D357A (amino_acid_mutation, Not assayed or wild type, gel electrophoresis) PMID:16120966
